Phenotype: Supernumerary vertebral ossification centers
Species: Homo sapiens
Database: Human Phenotype Ontology gene annotations
Description: Three ossification sites are present in typical vertebral bodies (C3-L5): a single ossification center in the vertebral body, and one each in the two neural arches. This term applies if there are additional vertebral ossification centers present during the development and maturation of the spine.
Identifier: HP:0004598
Synonyms: Supernumerary vertebral ossification centres
Parent terms: is a Platyspondyly; is a Abnormally ossified vertebrae

Genes with this phenotype in their diseases (2):
- LBR (lamin B receptor): Greenberg dysplasia (OMIM:215140, 1/2)
- LFNG (LFNG O-fucosylpeptide 3-beta-N-acetylglucosaminyltransferase): spondylocostal dysostosis 3, autosomal recessive (OMIM:609813, 1/1)
